Organism: Mus musculus
Source: Enrichr library ChEA 2022
Set type: target genes near binding peaks of a transcription factor in ChIP experiments
Resource: https://maayanlab.cloud/chea3/

Genes (959):
Smg9, Crtap, Camk1d, Pcsk6, Zfp608, Abtb2, Ubtf, Etv3, Arrdc2, Cnot10, Parvb, Nr2f2, Rab2a, Ddx20, Nsmce2, Mex3b, Anxa9, Pank2, Il17b, Agap1, Fcamr, Macf1, Htt, Copb2, MAP1LC3B2,
Prkab1, Osbpl3, Nlk, Tmem164, Drgx, Epas1, Nucb2, Abhd11, Zfp36l2, Atp2a3, Ifi30, Usp13, Zfp451, Creb3l1, Txndc8, Rgs9, Rai14, Tgm2, Txndc2, Ywhah, Phtf2, St6galnac2, Hipk1, Obsl1, Col9a1,
Tmprss11f, Cela1, Avpi1, Ramp2, Rnf123, Ano1, Foxi1, Lat, Paf1, Plec, Slc39a13, Rnf168, Nipal2, Chid1, ZNF396, Arl8b, Ppcdc, Igsf10, Gata6, Zcchc7, Il1r1, Bola3, Serinc5, Snx8, St6gal1,
GOLGA8G, Cyb561, Tgfbr3, Tmem198, Poll, Thrap3, Zc3hav1, Rbm19, Rassf4, Cdk15, Itpr1, Cbfa2t3, Elavl1, Wdr26, Ppp1r42, Slc12a7, Kat2b, Zc3h18, Reln, Ndufaf2, Hivep3, Anapc7, Rgcc, Pdik1l, Oxnad1,
Qpct, Fgf16, Guca1b, Ptch1, Klhdc4, Rhpn1, Nup133, Pcmtd2, Wee1, Chchd4, Neu3, Cab39, Gypc, Tm9sf3, Nme7, Adar, Ldhd, Lypla2, Lasp1, Arhgef12, Trnau1ap, Crtc3, Isca1, LRRC37A3, Atp6ap2,
Klf2, Hcn2, Inpp4a, Pnrc1, Sumo3, Fosl2, Lrrn2, Scarb2, Stk11, Hbb, Uri1, Cdcp1, Ecd, Endod1, CYP2A6, Col6a5, Guca1a, Mrc2, Fbxl20, ZNF347, Smim12, Hira, Upp2, Ccnd3, Fgd4,
C1rl, Zfp609, Rplp0, Ankrd46, Cpeb4, Diaph1, Acyp2, Cmpk2, Sh2d1b1, Tmem214, Slc11a1, Tmem165, Slc29a3, Atp13a2, Mss51, Mapk1, Zfp622, Fzd4, Rnf8, Cbx8, D5Ertd579e, Cp, Commd7, Tjp2, Pik3r3,
Tbc1d7, CHST6, Dck, Usp20, Homez, Sv2c, Il21r, Lef1, Il10, Cdk5rap1, Ninj2, MS4A6A, Mical2, Ctif, Rsph1, Rnf187, Spata9, Pim1, Foxk2, Nbeal2, F2r, St3gal4, Kndc1, Sgk3, Rxra,
Elf5, Tmod1, Bptf, Abcb11, Smyd1, Ghrhr, Ascc1, ZNF273, Tarbp1, Arl15, Faxdc2, Ptk2b, Rreb1, Hba-x, Ppie, Hnrnpf, Crb2, Shf, Prkar2b, Rinl, Trim11, Nudt4, Bag2, Hagh, Tsku,
Txlna, Furin, Obp2b, Tpbgl, Dpf1, Dhx35, Zfp703, Slamf6, Qprt, RHCE, Acot11, Ndufv1, Stoml1, Anxa3, Zhx1, Slc45a4, Med16, Zfp691, Rps27a, Serpinf2, Tom1l1, Dpep3, Jak1, Phgdh, Stoml2,
Sgcz, Zfp692, Tinf2, Hmgxb4, Dock9, Dap, Cd14, ZNF696, Tle2, Cox5a, Capn2, ZNF33B, Npl, Lrrc10, Dnajc17, Nub1, Odf2, Lhfpl2, Ifngr2, Scgb1a1, ZNF429, Fads2, Gfi1, St7, Bmp2k,
Dnajb6, Dab2ip, Hsf5, Pgam2, Sacm1l, Tmem120b, Colgalt2, Gp6, Dmbx1, Ppox, Cystm1, Pi16, Cbr3, MUC8, Ccr6, Gata1, Nabp1, Wac, Rdh16, Lims1, Gadd45g, Ogt, Lsm1, Or10h1, Pced1b,
Fubp3, Syde2, Pdxk, Ptges, Rcc1, Prrc2b, Ttll12, UGT2B10, Aldh1a1, Ier3, Asic4, Rbak, CD58, Phf2, Nfib, Lgals8, Mmd, Ndufv2, Entpd4, Pitx1, PIWIL3, Ap4e1, Slc3a2, Acsm3, Ash2l,
Cd34, Megf9, Xpc, Hdac6, Echdc3, Fbln2, Acsf3, Slc22a23, Serpinb9, Slc14a1, Plekhm3, Foxn1, Tmem9b, Bnip3l, Dync2li1, Slfnl1, Kat7, Pacsin2, Emp2, Cr1l, Gmpr, Irs1, Ranbp9, Serbp1, Degs1,
Snap47, Vav3, Sphk1, Dcaf6, St8sia5, Traf4, Bahd1, Nmrk2, Mims2, Prf1, Hnrnpll, Tomm6, ZNF680, Bicd1, Hspb1, Ackr2, Myom1, Dnajc6, Gapvd1, Vapa, Zeb2, Loxl4, Tubb2b, Necap2, Imp3,
Gpr37l1, Efhc2, Ccm2, Mylk, Vps9d1, Pigz, Ywhaz, Patl1, Cripto, Arhgap12, Styxl1, Scrt1, Zfpm2, Gnaz, Aplf, Dnajb12, Gmcl1, Scgb3a1, Jun, Tmpo, Ciita, Vill, Insl5, Foxn2, ZNF320,
Il6ra, Ndfip1, Znrf1, Klf17, Hectd4, Sh3gl1, Baz1a, Lcp2, Hspg2, Tceanc, Spmip8, Ank1, Mrpl23, L1cam, Rpp40, Slc7a4, Tal1, Alas2, Spaca3, Med13, Rpusd2, Rnase10, Plcl2, CYP2J2, Tnfrsf8,
Lgalsl, Plekhf2, Pcnt, F3, Ndufaf1, Ehd1, Ccr4, S100z, NOX5, Atl2, Orai2, Sugp2, C1d, Ece1, Fkbpl, Ccser2, Lrrfip2, Sec14l1, Ctdspl, Capg, Tbpl1, ZNF117, Copz1, Itln1, Htr4,
Abca8b, Crkl, Syt2, Zfp36l1, Itga8, Thap6, Opa1, Gabrr2, Card10, Tbl2, Cmbl, Pard6b, Padi4, Sec61a1, Dhrs3, Cyp11a1, Prkcq, Tex19.1, CYP3A43, Cd2ap, Fam171a1, Cttn, Kcnq4, Prelid2, Hdc,
Slfn14, Rsph9, Kcnh1, Mettl9, Plxna2, Rab33b, Zfp932, Kcnt2, Mtmr10, Aimp2, Slc4a5, St3gal1, Mrap2, Dgcr2, Clpb, Usp6nl, Tfr2, Tle6, Zfp148, Atp8b3, Celsr1, Rnf11, Tspan13, Zfp445, Itpkb,
Nme6, Cdkn1c, Slc25a19, Plekhg5, Or1j1, Nos3, TVP23C, Naf1, Lin28a, Sorbs1, Vstm4, Pik3cb, Gtf3c5, Pigm, Gse1, Eed, Dgkz, Cox7a2l, Acsm4, Ssbp3, Mapkapk2, Flt1, Nrtn, Serpinb6a, Slc9a2,
Socs6, Gdf15, Tex10, Trim17, Man1a, Cped1, Atg14, BTN3A2, Rnase1, Ntsr1, Trpa1, Xpr1, Cttnbp2, Whamm, Kncn, Tnfaip2, Agpat3, Aup1, Cat, Krt10, Ric8a, GYPE, Il18bp, Mrpl27, REN,
Gfra2, Phf19, Agpat4, Tnfaip3, Cdkal1, Arl4a, Usp4, Slc8a3, OR11L1, Galnt2, Spry1, Ddr1, Dctn2, Sult2a1, Mthfr, St8sia6, Ascl5, Ehbp1l1, Hps1, Ube2h, Fam76b, Mdga1, ZNF30, Chrnb3, FRG2B,
Spc25, ZNF709, Slc32a1, Kcnh2, Il17ra, Fzd3, Cep68, Tspan18, Sertad3, Aldh7a1, Pisd, Rnf130, Dusp15, Slc2a1, Pccb, TIGD6, Lox, Bid, Fzd5, Gadd45a, Nr2f1, Stk31, Kdm5c, OR4F5, Zbtb21,
Jsrp1, ZNF175, Or11g2, Mylip, Zfp326, Gab2, Larp1, Cxxc5, Hk3, Mapk13, Gp9, Bcl2l10, Gcdh, Chst2, Kcnk6, Mgat5, Ceacam16, Fgf5, Zfp593, Ubac1, Cdc34, Bcor, Smtnl1, Susd2, Akr1e1,
Elk4, Odc1, Rhot1, GYPB, Serpinh1, Hivep1, ZNF444, Taok3, Dnajc16, Dohh, Bbs5, Cldn23, KRT3, Crisp1, Clcn3, Kif2a, Myl7, Fscn1, Nrarp, Atf7ip2, Glrx, Ago2, Dlk1, Myc, Rho,
Dolpp1, Ccdc85c, Sipa1l3, Hephl1, LYZL2, Dnmt3b, Apba2, Alox5, Rcl1, Satb2, Fam72a, Kit, Myh9, Cxxc1, Hs6st1, Rnf186, Tor3a, Daglb, Hpcal1, Epb41l1, Mid1ip1, Plekhg6, Runx1, Tesc, ACSM2B,
Plek2, Anp32b, S1pr5, Coro2a, Insig1, Cdc42ep3, Piezo1, Kcnj15, Icam5, Sptan1, Ca8, Kif13a, Ptgs1, Slc22a5, Sema4b, Pgm3, Tbc1d31, Rab20, Cntnap1, Pmm1, Rps9, SLC25A52, Lgi2, Btg2, Chac2,
Txk, Gnao1, Timm23, Herc1, Fyn, Msrb2, Calml3, Ndel1, Sema4c, Nat1, Smim1, Spn, Slc9a1, Ypel4, Emilin2, Fgfr3, Tspan7, Tspan9, Dnajb2, FCGR1A, Akr1c6, Smad3, Strada, Ubap1, Il12b,
Elovl6, Cd52, Adarb1, Or6c76, Nedd4l, Gstm5, Serp2, Sh3bp5, Zbtb16, Afap1, Zdhhc7, Mad1l1, Rragc, Slc37a1, Stat5a, Rhag, Trim67, Tm4sf20, Fryl, Btbd1, Pear1, Polr3b, Ric3, Clk3, Mrps25,
Herc2, Oxtr, Ppp1r15a, Nppa, Bcl7b, ZNF595, Xiap, Rhbdl3, Tmcc2, Pde4dip, Ltv1, Npc1l1, Limd1, Wrn, Htra3, Tnrc6b, E2f3, Crocc, Incenp, Epb41, Alx4, Fgf3, Sgms1, Atp6v1f, Slc2a6,
Dnah17, Hmbs, Nt5dc3, Man2a2, Cd81, Ldb1, Spag6, Pdzk1ip1, Il20, Bsg, Mark3, Camsap1, Comt, Rab30, Tmem50a, Gypa, Daam1, Zfp664, Inpp5d, Spata32, Eral1, Wdr18, Prr5, Trim8, Ptgs2,
Susd1, Cd47, Phospho2, Kif19a, Pofut2, Usp9x, Siglece, Tsc22d3, Aqp8, Nfia, Tyms, Csrp1, N4bp3, Pglyrp3, SLC35G5, Mpdu1, Strn3, Fkbp1b, UGT2B28, ZNF678, Slc22a1, Itpr2, Ctsb, Thnsl1, Il12rb2,
Cytl1, Cd2, Fer1l6, Hsp90ab1, Nppb, CALML5, Med13l, Ankfy1, Abcc4, Ccnjl, Acin1, Flrt1, Col18a1, Rhebl1, Trpc4, Kpna3, Rgs18, Laptm5, Zdhhc18, Zmynd8, Kptn, Grap2, Vrk1, Aven, Glul,
Spata31e1, Tgfbr1, Acsl6, Themis2, Wasf2, Tmem236, Fcgr2b, Srprb, Garnl3, Chia1, Rps6ka4, Iqsec1, Zfat, Zbtb8b, Helz, Ucp3, Tubb4b, Wnk4, Rnf10, Diras1, Gde1, Lif, Ermn, Mocs1, Degs2,
Selplg, Galnt10, Or13a1, Hs1bp3, Cox4i2, Ksr1, Txlnb, Zkscan6, Dgcr8, Ube2f, Atf3, Ugt2a3, Fabp6, Tbx1, Fbln7, Spocd1, Chchd2, Lhx3, Prss16, Chaf1b, Immt, Cmip, Sox1, Rab40c, Rnf144a,
Racgap1, Dapp1, NBPF1, Fam53b, Ccny, Odf1, Trmt10c, Aqp1, Smad6, ZNF79, Suco, Prkcb, Upf2, Mlxip, Kcnk1, Gtf2i, Men1, Cnih4, Cap1, Sp2, Rps6ka2, Kxd1, Adamtsl4, Ezr, Mical3,
Csf3r, Macc1, Fnbp1l, Plxnb2, Rwdd3, Rnpepl1, Hyi, CYP3A5, Tuba1a, Iyd, Emx1, Tmem64, S1pr1, Glp1r, Cdh23, Egfl8, Rln3, Rrp8, Kansl1, Ttll7, Myo3b, Ap3b2, Ankrd27, Lmo2, Bcr,
Ern1, Urod, Strip2, Hmx3, St3gal2, Ly86, Tnfrsf1b, Vstm2l, Cdh15

Gene list: LYL1 30185409 ChIP-Seq K562 Mouse BoneMarrow Leukemia
Study: PMID:30185409
